# nuclear retinoid X receptor binding

Organism: Homo sapiens
Source: Harmonizome dataset GO Molecular Function Annotations 2025
Set type: molecular function
Association: gene-molecular function associations from curated gene annotations
Measurement: association by literature curation

Genes (11):
ARID5A, HMGA1, MED25, NCOA6, NR4A2, NRIP1, NSD1, PPARG, RARG, TACC1, VDR

Link: http://amigo.geneontology.org/amigo/term/GO:0046965
